# dol-P-Man:Man(7)GlcNAc(2)-PP-Dol alpha-1,6-mannosyltransferase activity

Organism: Gallus gallus
Source: Gene Ontology annotations
Aspect: molecular function
Evidence codes: IEA electronic annotation

Catalysis of the reaction: an alpha-D-Man-(1->2)-alpha-D-Man-(1->2)-alpha-D-Man-(1->3)-[alpha-D-Man-(1->2)-alpha-D-Man-(1->3)-alpha-D-Man-(1->6)]-beta-D-Man-(1->4)-beta-D-GlcNAc-(1->4)-alpha-D-GlcNAc-diphospho-di-trans,poly-cis-dolichol + a di-trans,poly-cis-dolichyl beta-D-mannosyl phosphate = an alpha-D-Man-(1->2)-alpha-D-Man-(1->2)-alpha-D-Man-(1->3)-[alpha-D-Man-(1->2)-alpha-D-Man-(1->3)-[alpha-D-Man-(1->6)]-alpha-D-Man-(1->6)]-beta-D-Man-(1->4)-beta-D-GlcNAc-(1->4)-alpha-D-GlcNAc-diphospho-di-trans,poly-cis-dolichol + a di-trans,poly-cis-dolichyl phosphate + H+.

Genes annotated directly (1):
- ALG12 (ALG12, alpha-1,6-mannosyltransferase): enables, IEA

Identifier: GO:0052917
Synonyms: dolichyl-P-mannose:Man(7)GlcNAc(2)-PP-dolichyl mannosyltransferase activity; dolichyl-pyrophosphate Man7GlcNAc2 alpha-1,6-mannosyltransferase activity
Parent terms: is a alpha-1,6-mannosyltransferase activity; is a GlcNAc(2)-PP-Dol mannosyltransferase activity
